HERC1
Homo sapiens, Enrichr library BioPlex 2017

Set type: proteins that physically interact with the named protein or belong to its complex
Resource: http://bioplex.hms.harvard.edu/

Genes (25):
NEUROG3, SMOX, ZNF555, WDFY3, ECHS1, FMO5, GCNT3, ZNF563, ZNF571, TPTE2, RAPGEF5, DRC2, ZNF610, MORC1, IFIT1B, ZNF223, TFDP3, C1orf87, TIGD6, RABGEF1, VPS36, CSNK1A1, SSH3, ZBBX, TRPC4AP
